Organism: Homo sapiens
Source: Harmonizome dataset Allen Brain Atlas Adult Human Brain Tissue Gene Expression Profiles
Set type: tissue
Association: gene-tissue associations by differential expression of gene across tissues
Measurement: gene expression by microarray

High expression (554):
GRIK3, LARS2, HBZ, TPRXL, BMS1P12, SUPT3H, FGA, LRCOL1, MPZ, RNU12-2P, CYP21A2, SOST, FAM20B, CXCL11, ZNF428, SATL1, ALPL, SLC30A2, LOC100130811, FAM27E5, NNT, TNFRSF4, ZC3H8, EVC, RPL38,
RFPL3S, POMK, CRIPT, SEC61G, METTL6, SH3BP5L, GMFB, HDGFL3, CLASP2, ZNF780B, RAD18, PCDHB11, SNORD22, GLT1D1, TFRC, UBQLNL, TNIP3, TPPP, COA7, ARRB1, XAB2, FERRY3, REXO4, CACNA1D, OSTN,
PCDHB9, AKAP11, SRR, CRPPA, NANOS3, LHFPL4, DIRAS2, RANBP9, SLC17A9, HIVEP3, PCDHB12, ATP9A, GOPC, TYW2, FAM30A, GATC, AKR1E2, WDR4, PLAC8, R3HDM2, CHMP4B, LSP1, FKBP10, ZNF436, ZNF81,
SPINK2, SOX6, VCX3A, MMP16, PBX2, DDI2, ZNF444, NOL10, SPATA31C1, UBAP2L, ACBD7, RAPGEF4, LRFN1, ISLR, YLPM1, TFPT, WDR26, HS6ST1, CYP2E1, TCF20, FEM1B, KIAA0513, ZBTB4, MYRIP, ANKRD13C,
RPS26, CDC42BPB, MIDN, ACACA, RNF11, MUC20, METTL2A, WNT3A, TOMM20, TTL, TAF13, FAM124B, TSPYL3, GHRLOS, ZNF736, ALG13, HDIP1, NUS1, PPP1R14C, REP15, PPP2R2C, TMOD2, CCDC158, APC, EAF2,
AREG, SPANXN2, GUCY2F, ZNF717, C4orf36, PABPC4, TPTE, CLOCK, ALDH3A1, STX1B, GNB1, LRRC15, PDZD4, ZNF41, NF1, ARSB, CNTFR, OR2A5, CACNB1, LOC100129492, TNPO2, PHLPP2, VPS37C, H4C6, PTCHD4,
GPATCH2L, RPRD1A, DNAAF11, CRYBG1, PPP1R9B, HMGA1, STAU1, CD99P1, APP, PID1, PFN2, FBXO41, COBL, SIRPB1, LOC100129831, SPATA24, TTC28, H2AC8, MAPK8IP3, PNMA2, EEIG2, BCL2L2, VTI1A, RBM33, APOA5,
UNC5CL, GRIN3A, OVOL3, ARG1, BORCS7, AQP9, PRR14L, TNR, KRT17P5, CYB5D1, KTN1-AS1, BBS12, TCEAL8, TMEM8B, ZNF84, RMI2, RPH3A, IP6K1, ZKSCAN3, LOC652276, DYRK1A, MYBPC1, EFL1, ADNP2, LOC389831,
MKI67, SPATA22, SPTBN1, MIR663AHG, HCG9, TNNI2, NACC1, ISLR2, SSBP3, ODAM, COPS7B, PCDH1, NUTM2E, DMD, LINC00470, CPLANE2, ZNF713, WASL, XYLT1, VHL, CDC27, DTX2P1-UPK3BP1-PMS2P11, IPO7, PIP4K2B, DLG4,
ARMCX2, RAD51D, H2BC4, LOC645166, ACVR1B, KCNQ2, AP2B1, WNK2, ZNF71, EMX2, RAPH1, HSF2BP, SLC8A3, LDB1, PMS2P5, RIPOR1, CSRNP2, RMDN2, WIZ, OR1F2P, SDCCAG8, MED21, TRIB2, MAGEE1, CEP19,
HAPSTR1, TEKTL1, ATG16L1, C14orf93, BMS1, CEP83, ADTRP, LOC284072, PMS2P1, SH3GLB1, C7orf57, CD5, MOV10L1, MALL, TRPV3, ZNF23, FOXD4L3, TOM1L1, ZFP69B, XPO7, TMEM150C, CNTN1, AUNIP, SDHAF4, NAPB,
MAZ, OR52N4, CDRT15P3, RASA3, NEU3, NBL1, ADCY7, RPTOR, TXNDC16, RCSD1, LTB, ZNRF1, TRIM6, OR52E8, GUF1, C12orf42, SYT7, SDHAF3, AFAP1, GNAQ, PAPLN, MSL3B, SPICE1, CASC15, BARD1,
MERTK, NLGN2, NRCAM, ABHD15, SLC2A3P1, PIK3CD, SDHCP2, CTNND2, AKAP7, OSBPL10, SYNPO2, EVL, CYP2C8, OTOGL, USP46, ADORA2B, HS2ST1, F2RL1, EPN1, HEATR1, EGR1, PDE7B, MED31, TSPYL4, AGAP2,
UBE2W, LINC00471, ILDR2, IGHG4, BMAL2, TNNT1, UPF2, RALBP1, FAM151B, TRNT1, DMXL2, PHF14, UBR7, MSL1, RPL31P11, RAI2, TIMM8A, PGPEP1L, KRT5, RPL27, RIMS4, JCAD, BSN, GLIPR1L2, MGC2889,
ZBTB21, SHANK2, CYB5B, HAUS2, CIB3, PFDN6, MRPS10, PCDHA3, WDR47, COQ7, MRPL44, STARD4, RNASEL, WNT7A, NMNAT1, EML6, FIP1L1, KCNH7, CTAGE15, NOP14-AS1, MGAT3, DKK2, ZFP64, SLC51B, CYTH3,
RASA4CP, ZNF425, YY1P2, PGAP4, ADAMTS19, PHF24, TMEM170B, SPRED1, TBR1, SYN2, CEP57L1, LMTK2, GNPTAB, ATP6V0A1, NOVA2, MGLL, METAP1, DCAF4L2, FAM168A, FLJ22184, COA6, MAP2, SATB1, DYRK2, STAP2,
MTHFD1, SLC25A52, SLC13A5, KIDINS220, GAL3ST4, PACRGL, OR1N2, SLC25A23, SPATC1L, LOC341378, EFHB, USP12, CGB1, TOMM40L, ZFYVE9, THY1, TADA2A, RABL2B, ZGRF1, STARD13, COX7A2, PIGX, ASTN1, ADGRF5P1, FAM185A,
PRDM10-DT, CCDC157, OCLN, PRKAR1B, ALDH1A2, TTLL10, SUPT4H1, KRT16P2, SPMIP3, ALDH8A1, ADRA1B, PPP3CB, PCDHB7, RAB27B, GABRP, ANKRD31, LGALS8, TNNC1, MRPL42P5, DNAI2, LETM1, RAB5C, RAP2C, AGPAT1, RAP2A,
RAB6B, KIRREL3, CABLES1, SERPINI1, TAOK3, PANX1, FREM2, ZNF648, SYNGAP1, CDHR5, ERC2-IT1, AGMAT, CLIP3, RRP7BP, SIRAL1, DUSP7, SEPTIN11, LINC00839, IFT80, YAF2, BTBD1, IL1RAPL2, PYDC2, ZNF570, GGCX,
IMPG1, CLIC3, COL24A1, MECP2, PRCC, GRID1, SLC22A10, OR10W1, FBXO11, IGKV1D-8, ZNF286A, ZNF711, DUXAP10, ATP8B1, ARNT2, SUSD5, CEP170B, C9orf40, DPYSL4, FGFR1OP2, CCDC9, PTRHD1, METTL21A, LRRC4B, ERC2,
ERLEC1P1, NTN5, PRDM11, EXOC4, CCAR2, AP3S1, NDUFB1, MED4, LMBRD2, ACVR2A, HIVEP1, DCSTAMP, CELA1, ACTR3BP2, ATF2, MST1R, DEFA5, TBC1D7, KRT14, EXOSC6, TSKU, CHD3, PIK3AP1, ZNF641, AGRN,
HCCS, KCNQ3, TSPAN14, STAT6, EDEM1, ATE1, GLYR1, ZNF106, ORC5, C3orf52, ANKRD30B, CFAP73, ARHGAP42, STIMATE, DEMA1, RLIG1, GPR78, HNRNPH2, PCDHB16, SAMD12, A4GALT, DIRAS1, B3GAT1, WDHD1, METTL27,
STXBP5, RPP30, AKT3, FAM186B

Low expression (1001):
SNHG17, HLA-DQA1, RPP38, SEL1L, TMED4, WDR53, PATZ1, KRTAP10-1, TIGD6, PYROXD2, SERHL, GGTLC2, SMYD5, SLC35B2, OR8B12, SLC25A35, CCDC142, NAP1L4, OLFML3, CNNM3, RCL1, TMCO1, CFAP298, GOLGA2P5, LTBR,
ZFPL1, ARID4B, ASCC2, DEFB121, TMEM222, OR10V1, VKORC1, CFAP184, FMO2, CTTN, GGT2P, KRABD1, LOC401357, HYAL2, TP53INP1, RBCK1, PLP2, TMEM260, DUT, HERC2P4, DIABLO, AGBL3, UGT2B10, NOTCH3, LINC02381,
USP40, HLA-DRB5, PCNA, CC2D1B, CLIC1, VCAN, NLRC5, HLA-DPA1, SLC4A2, CD14, PARN, TPRA1, SNAPC1, CHD4, HDHD3, SCRN2, PSEN2, BRAT1, TTI2, MC1R, RELA, TP53TG3, RELT, OLFML1, LOC148709,
CATSPERE, PTCH2, MCAM, HAP1, ADGRF2P, FBXW4P1, UBE2G2, COX6B2, SLC71A1, FBXL22, SNRNP48, IFRD2, CDA, HLA-DRB1, TMEM94, NBEAL2, LRG1, KRTAP10-3, CROCCP2, REC8, SNHG11, MTM1, C18orf15, RIPK4, ELMOD2,
SHARPIN, USP53, CYTL1, OR5K3, NBPF1, EIF2A, YIPF6, PTGER4P2-CDK2AP2P2, LSR, TMEM80, BAZ2A, DNHD1, RNASE13, PSMB4, SERPINA1, NUP210, HLA-DOB, ALG14, SMCO3, FAM13A-AS1, NEU2, KIF2C, HLA-DPB1, NEK8, MAPKAPK2,
HPS1, TTC4, HLA-K, TELO2, SDF4, ZNF282, TREM2, SEC31A, PRPSAP2, TMCO6, LOXL3, HLA-L, SLC25A39, SYNGR2, MYL12A, HMGCS2, VLDLR, TTLL3, SLC35G4, PYCR2, TMEM179B, HEATR6, ATL3, CYP4F12, RBM25,
PAX1, RETNLB, DDX55, NLRP9, KIF7, ADORA3, TAP1, GK5, SEMG1, RWDD4, OR8B3, HLA-B, PRX, CDK4, GBA3, ST18, MICB, RBM39, TMEM79, FCN1, LOC440895, CFAP46, PKN1, LARGE2, WFDC10A,
ELF4, DUS3L, SLC5A12, TLN1, IL6, LUM, CCHCR1, RGS1, PIGV, LOC646999, G6PC1, TESK2, TMC7, MUTYH, ZNF345, OR2AG2, HLA-DRA, CLDN16, CICP22, PPP1R13L, TTC17, TEX46, EEF2K, CHST4, SFT2D3,
SCAMP2, DVL2, SLC6A19, POLL, B4GALT7, FPGS, HHLA2, TIE1, KRTAP19-2, TMEM174, SFXN4, ZNF414, GALE, FOXF1, PIGT, DHODH, RPA1, PLOD3, BTF3, SCAMP4, FGL1, CREB3L4, LMNA, MCM5, TRIM27,
SLC22A13, REEP6, OSBPL2, TMEM101, HEBP1, CLEC17A, EIF3CL, ZNF263, ELP2, TBX21, TMCO4, PIGM, OR5H1, FAM90A12, DEFB124, ADGRE5, SDS, COXFA4L3, SBDSP1, ACCS, SGK1, LOC150776, FADD, ADPRS, PHC1,
RCE1, CEP83-DT, PCYT2, HLA-DMA, MFRP, MRPL43, C11orf42, NUP214, CLEC4A, IFNL2, CPQ, RPLP0, PIP, SCTR, B3GNT5, MORC1, CDK5RAP3, HHIP-AS1, NPPB, PNPLA2, PER3, SLC2A1, SPRR2C, GRIN3B, HMX2,
WRNIP1, CCS, GPN3, HNRNPU, CD2AP, OGFOD2, MED14, OR7E91P, TAF6L, NKX2-2, TAPBPL, GADD45B, TYMS, TMEM41A, HACL2, GET4, HRCT1, FEV, CAPN10, ERMARD, GALR3, KTI12, LINC01114, HPS4, ZNF134,
CORO7, C1orf94, NAT9, SIDT2, TRIM62, METTL17, PLAT, RBM3, MYADM, CCDC163, PRCP, OR2A1, P4HB, PIWIL4, ERG28, P3H4, RBIS, SRSF6, TMEM217, BEST1, MCMBP, OR52N2, TOB1, CTBP2P4, LINC00312,
CLCF1, CCDC9B, CXCR5, RBM38, HCG22, C5AR1, HRC, SLC43A1, RNF5, SLC4A11, EDEM3, FAM156A, ATRAID, TLX1NB, PCDHB19P, SNRPGP15, TMEM209, LGALS14, C8orf74, LAMA2, MICA, LOC284825, SLC25A28, TOR3A, RNH1,
SLC9B1, MED25, GFOD3P, PKD1L2, MST1, GAA, ZNF22, PLLP, CLK3, PXDC1, AUP1, REEP4, NUB1, CRADD, FOLR2, CLN3, SLC52A1, ZNF366, FAM163A, ARRDC3, EBI3, CCL22, ZC3H12A, RIMOC1, POLR1F,
LOC283701, UBE2J2, RHOT2, RANBP3, CERS2, HPN, EIF3I, SART1, UHRF1, KRTAP9-2, PLK4, THAP6, EME2, LINC00115, SLC66A1, ZBTB1, GORASP1, PREB, SMAD9, TREML1, PRMT1, CTDP1, NCAPD3, HLA-DQA2, TRARG1,
PTCD3, NPAT, DOHH, WDR90, LZTS2, PLEKHG4, XPC, H2AC19, C19orf38, S100A11, KIF20A, CELA2B, TEKT4P2, CRYL1, BUD23, ZNF281, SLC9B1P1, DOLK, XBP1, GAFA1, IRF1, PIDD1, OCM2, PAGR1, HPX,
TOGARAM2, GZMH, SPG21, SLC33A1, SLC7A6, TSHB, HARS2, RGPD8, IRF2BP2, TMEM129, ARRDC1-AS1, ASMTL, ICE2, TFG, SLC29A2, NUBP2, ARMCX6, KLHL31, ADGRF1, SMIM20, IGF2R, PVRIG, IFIT5, COPZ1, TRAM1,
COL6A2, C8orf33, RPL19, EVA1C, DERA, RESP18, SCML1, USP47, SLC25A1, SRSF2, AUH, ILF2, CTBS, RNF114, ZBED5, RHBDF1, DENND4B, TEAD4, PLA2G1B, PIGS, HPS3, MIB2, GALT, TRAFD1, KRTAP4-12,
DPP7, TTC32, RRN3, FAR2P1, CD320, SASH3, ACAP1, PRELP, PLPP1, TMEM11, RPN1, ZNF20, LY6G5C, CTAGE9, OR1D5, GNPTG, TCEANC, COG3, SPATA13, YIPF2, ESYT2, SFPQ, HRH3, LOC340085, LOC339059,
LINC01001, DDIT3, NKX2-5, TMED7, OR52B6, GIMAP8, BLID, TCL6, HELZ, KRTAP10-9, PGS1, KRTAP20-1, SOWAHD, ECI2, ABCD4, PHKB, APH1B, ATP6V0E2, PROKR1, MRPL11, WDR5B, BAALC-AS2, PNRC1, PSAP, DSTYK,
HECTD1, LRIT2, SLC15A4, TBP, CDC42EP1, SLC11A2, TBC1D20, GLT8D1, RAB33B, VPS35L, PRMT9, SYS1, HLA-DQB2, HOXC4, DUBR, NUP205, OR6K2, SPAG1, COL8A1, H3C3, SEC22B, TTLL2, CYB561D2, FBXL13, PRSS36,
ABCA7, C3orf22, MVP, ALG8, DND1, FOXD4L4, ACP6, CYP3A43, GPR15LG, LOXHD1, RAF1, CD151, HSD17B7P2, URB2, PRPF4, RBM42, SELENOS, OR2T12, MKLN1, CA5A, CATSPER4, ZNF688, LOC441204, COQ4, TXLNG,
ABCA5, TMEM41B, ANKRD13A, DSCR10, ZNF814, MRPS26, OR13C4, COG4, RDH16, AAAS, EXOC2, NSMCE4A, ARIH2, RAB9BP1, NADK, CELA2A, METTL3, FHIP2B, KRTAP2-3, COPB1, UTP14A, WASF2, APOL1, RASSF1, NBR1,
RIC8B, BTBD18, CRIPTO3, MRGPRF, SLC37A4, USP19, FAM178B, AP5M1, GHSR, PHKA2, ZNF207, HEXA, SLC2A3, SUN2, ZDHHC8BP, ACSS2, C2, HOMER3, PSMB8, CDK2AP1, HSPBAP1, RTTN, LOC100128288, CPA4, SETD9,
DDX24, HYI, GPR108, TPM2, ABHD12, CD40, RAPGEF6, PLEKHA3, HAT1, JMJD4, ORC3, FAM114A2, ACAA1, GADD45G, CPEB1, FOXC2, IL11RA, IRF5, ECSCR, TFF3, TTLL9, GLYATL1P4, HLA-F, SLC34A1, SMCR5,
OR2A12, SESN2, GBP6, EPCIP-AS1, NT5C, ZNF75D, NFKBIA, CATSPERT, NVL, FCAMR, SEC13, NYNRIN, HERPUD1, NFS1, GJA8, KRTAP4-2, H1-6, HLA-A, VLDLR-AS1, IRF3, FTMT, TBCB, TTC31, KRTAP10-5, ITGBL1,
OR4A47, DHRS4, MSLNL, TSEN34, LOC100287525, PLA2G6, FBXW4, ALDH3B1, CEP170, GDI2, AURKA, PDPN, SPPL2C, B4GALNT2, ATAD3A, H3C13, LINC00921, ATP7B, SART3, FANCM, CD247, ALOX5AP, LOC391322, OR1J4, CYP2D7,
ZNF691, SDHAF2, PHETA1, UBC, NRROS, LHFPL7, BAZ2B, KIAA1755, LINC01205, IZUMO2, MMRN2, WFDC8, BCDIN3D, ACADVL, ATF7, PLEKHF1, FLJ42393, CLCN2, ARID2, MIRLET7BHG, GCC1, MAB21L2, CCIN, GRHPR, BAGE,
OARD1, RNPS1, SLC2A11, AQP6, ZNF274, DPH5, ELOVL1, SHCBP1, KRTAP9-4, ZDHHC6, MRPL40, HLA-J, CTDSP1, EPM2AIP1, FBXL5, TMEM98, RFLNA, JKAMP, USP29, IGSF5, IFNAR2, C20orf203, BTF3P11, EMD, ITGB3BP,
ROR1, MGC70870, MANBA, ATP10B, RFNG, FTSJ1, HLA-DPB2, TCAF2, OXA1L, DXO, KCNMB1, DPH6, HIC1, TPT1-AS1, MYO1H, DIP2B, ACSL1, GLG1, DRICH1, TAS2R14, DEF6, PLSCR3, FAM114A1, GGT5, FAM238C,
FBXO43, CHST6, NAAA, CLRN2, LMAN2, MBD6, SLC9A5, LOC286359, DCT, HSPA6, BSCL2, CIRBP, AKR1B1, TGFB1I1, CNTROB, SLC35D2, SLC3A2, MFSD6L, METTL25B, SBDS, UGT1A9, SLC38A2, TLR10, TRAPPC4, PNPLA5,
LILRB2, PDCD4, ELF1, ESRRB, ZSCAN25, HMBS, SLC44A2, SLC22A17, KLHL7, ABCG4, DAP3, SLC46A3, ZBTB34, FUCA1, SLC61A1, NSUN5P1, DIRC1, WDR6, CHAD, SLFN11, AGXT, TPCN1, TMEM31, LOC389834, PCK1,
COMT, SHMT1, ABCF3, LINC00526, NPC1, SLC38A10, DPF2, RNF185, HSF4, LMNB2, RERE, POLR2B, CFAP97, AXL, ADCY4, PTPN12, MRPS31, ZC3H12D, FAM20C, HOXD8, PCIF1, VMP1, PHOX2A, LINC01560, METTL14,
PKLR, PXN, OR4C15, ELMOD3, NES, GALNT13, RRBP1, SLC35A3, RHOG, PPP1R3B, ARHGAP19, RAMP2, IP6K3, SPATA32, SLC6A16, LOC388692, PMAIP1, KCNJ4, F8A1, SCAMP3, LY6G6C, LOC100131170, GSTT1, LGALS12, FAM3D,
SLC39A13, TMCC2, LOC100288570, PAN2, CCL18, FIMP1, SNAP23, UPK2, THAP7-AS1, OR6C65, GPR15, LTC4S, JAM3, ADPGK, RIPPLY1, TMEM35A, PIGH, LINC00265, AADACL3, MAF, CCDC17, LYSET, CCT6A2P, EFCAB12, MVK,
SZT2, KANSL1, IFNGR1, UBXN8, SINHCAF, SEC14L4, LINC00997, L3MBTL2, MRPL38, EIF4A1P4, MTFR1L, HTRA3, DMTF1, HELQ, LOC100132644, APOBEC3G, OFD1, PRPF6, CRELD2, ESPN, FOXR1, KEAP1, KLHL6, FAM222A, SLC34A2,
ITGAV, AKR7A3, UBE2L6, SLC27A3, CA3, THTPA, FBXO15, THSD4, STRA6, MEPCE, ACKR5, ANKRD36BP1, TRIM28, IGSF6, MCM2, FLJ38668, ME2, ACP4, ZDHHC11, RXFP3, PHF19, SEMA6A, NUTM2F, SLC10A3, UPB1,
CLMN, CACFD1, TTC23, LILRB3, GOLGA2P11, ORAI2, IL27, PRIMPOL, GLI4, FERMT3, TIMELESS, PLCD4, CALHM3, TRMT61A, CEP85, CCT6B, MGC27345, OR13A1, SPNS1, FOXN1, CELSR3, CDNF, STXBP3, MAP6D1, DIS3L,
ZZEF1, NOTCH4, NUP160, DDOST, TBC1D3F, BRI3, MYMK, LCAT, ZNG1A, NUP37, HLA-C, EPPK1, FBRS, PDE9A, TMEM218, AKR1A1, MMUT, NADSYN1, DDX11, FAM209A, CDH1, PITHD1, NTF3, ANAPC5, PYCARD,
LOC100132356

Set: superior temporal gyrus, right, lateral bank of gyrus
